Organism: Rattus norvegicus
Source: miEAA, GO Annotations indirect mature

microRNAs (1):
- rno-miR-25-3p

microRNA set: histone H3 acetylation (GO:0043966)
